# hsa-miR-4511

Organism: Homo sapiens
Source: Harmonizome dataset TargetScan Predicted Conserved microRNA Targets
Set type: microRNA
Association: target gene-microRNA associations predicted using conserved miRNA seed sequences
Measurement: association by computational motif search

Genes (368):
SPRED2, HMCES, TIAM1, NLGN3, SP3, WWC3, CCDC89, CDH11, SUSD6, C1orf174, ZBTB33, USP25, C9orf152, MXRA7, RBM15B, GIT2, YWHAE, ARLN, PRDM5, USP24, BRWD1, VIM, ICMT, MARVELD3, S100PBP,
SALL2, RAP2C, LDLRAD4, ESCO1, DAXX, LRRTM4, MSL2, SOS2, STAR, SUMO1, MTDH, KLHL29, ZBTB41, MYO5A, ST8SIA4, MPL, EPS8, SYNJ2BP, CNTN2, SMPX, CDH2, HELZ, TSPYL2, SLC35D3, SINHCAF,
ZFHX2, FABP2, PPP4R3A, BACH2, SMARCA5, SCN4A, BAG2, SCYL3, PLS3, HRH1, ABRAXAS1, SYT11, LAMA4, TMEM260, TBCCD1, SMOC1, RBMS1, CDC42EP3, CXCL16, FBXO9, DDX31, NEK6, HNRNPA3, ZNF623, RLF,
CHODL, ZNF532, AKAP5, SHE, SRSF1, SAMD4B, OSER1, MLEC, DHX32, TRNT1, NEK7, TRIP12, ZFHX4, SCD5, TMEM263, ESR1, RHOQ, MLLT10, CUL3, PPP3CB, PKD2, EXT1, FAM229B, SUZ12, TIA1,
SLC25A16, FXR1, FZD3, PATZ1, FBXL13, TENM1, SLC35F5, HOXC4, NRAS, VCPIP1, PLEKHA5, DMAC1, STAG2, TRIM59, MMRN1, FAM241A, SPRY4, MGAT4A, MAGEB18, RYBP, EEA1, PTPRD, GOLPH3L, HSPA13, TMEM192,
EFNB2, JAG1, NDC1, TCHH, SNX9, REM2, TCF19, ARSB, PLCXD3, VPS13A, TMEM167A, TBX3, UBE2D3, ATRX, ZNF648, ARL3, GTF2I, RPRD1A, GSK3B, RCHY1, TUFT1, XPO1, TMOD1, MTA2, FNDC3A,
ST6GAL2, TSC22D3, OAS3, MBNL2, CELF4, HSPB8, RNF11, RAB3GAP2, LATS1, MIA3, RNF44, AP1AR, HNRNPC, HIVEP2, BMPR2, SF3B2, CDC42SE2, ZNF609, HECW2, ABL2, IPPK, PEG10, RAB1A, SAMD8, ZBTB44,
NXPE3, DRAP1, ZEB2, ALPK1, NIPBL, CNBP, CLDN10, GPCPD1, PGGT1B, ZDHHC21, SMARCD2, CLNS1A, EPHB4, ARK2C, RAI1, TMX1, MTMR9, SHTN1, TMEM164, MIER1, AAK1, EEF1A2, SASH1, PDE6A, RASGRF1,
BAGE5, BAGE4, USP34, PIK3C2B, NECAB1, KLB, NEDD9, GAB1, NUP62CL, KCNK10, TULP4, GOLGA1, FAT3, ATP10D, FYTTD1, TSPAN2, ANKRD34C, GARRE1, CEP44, ZFAND5, CADPS2, TBC1D12, FGF9, SLC6A17, ZFAND3,
ROBO2, MAP4, ZFYVE26, TMEM245, SDAD1, SLC23A2, MAF, TRIM67, ARHGEF33, PARD6B, AKAP19, NAA20, FZD7, EPN2, GJA3, NSFL1C, FOXN3, SPRED1, WWP2, BRCC3, MED13L, RER1, RBM25, PPP1CB, BOLL,
GPR173, CD28, THSD7A, GRSF1, WAC, HLF, KLHDC10, HOMER1, CAMSAP2, CBFA2T2, RPGRIP1L, PAX6, BPNT2, DCX, GBF1, KPNA1, ATG2B, C4orf46, RRM2B, TRPS1, TYRO3, SYNPO2, C18orf63, NFYA, HNRNPU,
UHMK1, ITGB8, ACTN2, ZFP14, SMAD7, PTPN20, MBD2, CHMP7, CDK12, CPEB3, SS18L1, ERG, MTAP, MEX3A, PABPC1L2A, EPHA5, SIN3A, PABPC1L2B, CD200, UBE2G1, MAPK1, STK4, EFHC1, MCF2L, GOSR1,
UBN2, OPHN1, GRIA4, UBXN7, CNR1, MBNL1, NCDN, SPOPL, RNF125, SETBP1, CREB1, NPR3, QKI, TMLHE, GPR180, WSCD2, CPSF6, APBB2, ATG7, CLCN5, N4BP1, TMEM64, FGD4, DICER1, RBM33,
PDE4D, MAP3K2, CUX1, CTDSP2, APOOL, CRTAP, EDEM1, TRAF7, UTP25, PGAP1, AKT3, NEUROD2, CALU, TMEM106B, AGAP1, TNRC6B, XIAP, THAP5, SESTD1, VAX1, APAF1, KSR2, SV2B, SH3TC2, STRBP,
RORA, CHM, PLPP3, RBMS3, MCUR1, SLCO1A2, ZC3H6, HNRNPUL2, CCND2, BSN, TMTC3, ONECUT2, PTPRT, KPNA6, FGF5, TRIQK, RAPH1, EPB41L5

Link: http://www.targetscan.org/cgi-bin/targetscan/vert_70/targetscan.cgi?mirg=hsa-miR-4511
